extracellularly glycine-gated ion channel activity (GO:0016933)
Mus musculus, miEAA, GO Annotations indirect mature

microRNAs (2):
- mmu-miR-203-5p
- mmu-miR-26a-5p
